Organism: Homo sapiens
Source: Enrichr library PheWeb 2019
Set type: genes mapped to variants associated with a trait
Resource: http://pheweb.sph.umich.edu/

Genes (17):
ADAM12, AGTPBP1, CAVIN2, CDH12, CHAT, GADL1, GPR151, KAZN, MAP3K1, OSBPL5, OTOL1, PLXNB2, PPCDC, SAFB, TCERG1, TENM2, VPS13B

Gene set: Sicca syndrome
